Organism: Mus musculus
Source: MSigDB 2026.2.Mm, GO molecular function

Members (8):
Dgat2l6, Dgat1, Mogat1, Tmem68, Awat2, Mogat2, Dgat2, Awat1

Gene list: GOMF_DIACYLGLYCEROL_O_ACYLTRANSFERASE_ACTIVITY
diacylglycerol O-acyltransferase activity
Exact source: GO:0004144
